Gene list: Unexplained Fevers
Species: Homo sapiens
Database: Harmonizome dataset DisGeNET Gene-Phenotype Associations
Description: Episodes of fever for which no infectious cause can be identified. (Human Phenotype Ontology, HP_0001955)
Link: https://www.disgenet.org/browser/0/1/0/C1844662
Set type: phenotype
Association: gene-phenotype associations curated from genetic association studies
Measurement: genetic association by data aggregation from genome-wide association and other genetic association studies

Genes (14):
- ADAR (adenosine deaminase RNA specific)
- AQP2 (aquaporin 2)
- AVPR2 (arginine vasopressin receptor 2)
- IFIH1 (interferon induced with helicase C domain 1)
- MIPEP (mitochondrial intermediate peptidase)
- NKX2-1 (NK2 homeobox 1)
- RNASEH2A (ribonuclease H2 subunit A)
- RNASEH2B (ribonuclease H2 subunit B)
- RNASEH2C (ribonuclease H2 subunit C)
- SAMHD1 (SAM and HD domain containing deoxynucleoside triphosphate triphosphohydrolase 1)
- SH2D1A (SH2 domain containing 1A)
- STAG2 (STAG2 cohesin complex component)
- TREX1 (three prime repair exonuclease 1)
- UNC13D (unc-13 homolog D)
